microRNA set: regulation of dendritic spine maintenance (GO:1902950)
Species: Mus musculus
Database: miEAA, GO Annotations indirect mature

microRNAs (18):
- mmu-let-7b-5p
- mmu-miR-15a-5p
- mmu-miR-1897-5p
- mmu-miR-20a-5p
- mmu-miR-7b-5p
- mmu-miR-135a-5p
- mmu-miR-340-5p
- mmu-miR-148a-3p
- mmu-miR-199a-3p
- mmu-miR-541-5p
- mmu-miR-129-5p
- mmu-miR-200b-3p
- mmu-miR-17-5p
- mmu-miR-26a-5p
- mmu-miR-106a-5p
- mmu-miR-16-5p
- mmu-miR-876-5p
- mmu-miR-451a
